Organism: Drosophila melanogaster
Source: FlyEnrichr library GO Biological Process GeneRIF Predicted zscore
Set type: genes predicted for the term from their co-expression with genes already linked to it

Genes (17):
- FLASH (FLICE-associated huge protein)
- sub (subito)
- Marcal1 (Marcal1)
- asl (asterless)
- dup (double parked)
- polybromo (polybromo)
- Klp67A (Kinesin-like protein at 67A)
- BubR1 (Bub1-related kinase)
- stwl (stonewall)
- polo (polo)
- mud (mushroom body defect)
- pea (peanuts)
- ADD1 (ADD domain-containing protein 1)
- CoRest (CoRest)
- mu2 (mutator 2)
- Top2 (Topoisomerase 2)
- Mcm10 (Minichromosome maintenance 10)

Gene set: chromosome condensation (GO:0030261)
